Organism: Homo sapiens
Source: MSigDB 2026.2.Hs, GO molecular function

Members (8):
- MYORG (myogenesis regulating glycosidase)
- GBA3 (glucosylceramidase beta 3 (gene/pseudogene))
- GLA (galactosidase alpha)
- GLB1L (galactosidase beta 1 like)
- GLB1L2 (galactosidase beta 1 like 2)
- GLB1L3 (galactosidase beta 1 like 3)
- GLB1 (galactosidase beta 1)
- NAGA (alpha-N-acetylgalactosaminidase)

Gene set: GOMF_GALACTOSIDASE_ACTIVITY
galactosidase activity
Exact source: GO:0015925
